# Noonan syndrome 3

Organism: Homo sapiens
Source: Rat Genome Database disease ontology annotations
Evidence codes: EXP inferred from experiment; IAGP association of genotype and phenotype; ISS sequence or structural similarity

A Noonan syndrome that has material basis in heterozygous mutation in the KRAS gene.

Genes annotated directly (4):
- KRAS (KRas proto-oncogene, GTPase): EXP from CTD; IAGP from ClinVar; IAGP from OMIM; 9 more
- SHOC2 (SHOC2 leucine rich repeat scaffold protein): IAGP from ClinVar PMID:25741868
- PTPN11 (protein tyrosine phosphatase non-receptor type 11): IAGP from ClinVar PMID:11704759; IAGP from ClinVar PMID:11992261; IAGP from ClinVar PMID:12634870; 2 more
- RAF1 (Raf-1 proto-oncogene, serine/threonine kinase): IAGP from ClinVar PMID:17603482

Identifier: DOID:0060581
Synonyms: NS3
Parent terms: is a autosomal dominant disease; is a Noonan syndrome
